PMC7104317 F1
Homo sapiens, Enrichr library PFOCR Pathways 2023

Study: PMC7104317
Set type: genes read from a pathway figure of a published paper
Resource: https://pfocr.wikipathways.org/

Genes (9):
IRF3, TANK, IL18, TRAF6, IL6, IRF7, TLR3, TNF, TRAF3
